# hemolytic anemia

Organism: Homo sapiens
Source: Harmonizome dataset DISEASES Curated Gene-Disease Association Evidence Scores
Set type: disease
Association: gene-disease associations by integrating evidence from manual literature curation
Measurement: association by literature curation

A type of anemia caused by premature destruction of red blood cells (hemolysis). (Human Phenotype Ontology, HP_0001878)

Genes (36):
ACSL4, ADA, AK1, ALDOA, ANK1, BPGM, C3, CD46, CD59, CDAN1, CFB, CFH, CFHR5, CFI, DGKE, EPB41, EPB42, G6PD, GCLC, GPI, GSS, HBA1, HBA2, HBB, KCNE5,
KLF1, LPIN2, PGK1, PIEZO1, PKLR, SEC23B, SLC4A1, SPTA1, SPTB, THBD, TPI1
